Set: ST3GAL1
Species: Homo sapiens
Database: Enrichr library BioPlex 2017
Set type: proteins that physically interact with the named protein or belong to its complex
Resource: http://bioplex.hms.harvard.edu/

Genes (13):
- METTL9 (methyltransferase 9, His-X-His N1(pi)-histidine)
- ASPHD2 (aspartate beta-hydroxylase domain containing 2)
- UBE2J1 (ubiquitin conjugating enzyme E2 J1)
- ATP2B2 (ATPase plasma membrane Ca2+ transporting 2)
- RMND1 (required for meiotic nuclear division 1 homolog)
- GPHRB (golgi pH regulator B)
- LMBR1 (limb development membrane protein 1)
- SLC30A7 (solute carrier family 30 member 7)
- GOLPH3 (golgi phosphoprotein 3)
- ANKRD46 (ankyrin repeat domain 46)
- ITGAV (integrin subunit alpha V)
- C6orf120 (chromosome 6 open reading frame 120)
- SLC39A11 (solute carrier family 39 member 11)
